Organism: Homo sapiens
Source: Enrichr library DisGeNET
Set type: genes associated with a disease
Resource: https://www.disgenet.org

Genes (12):
MPL, LDLRAP1, LMNA, APOB, ABCG8, PCSK9, AGXT, THPO, ELN, ABCG5, LDLR, JAK2

Gene list: Arterial disease of legs
